# Fetal Development-L2-Lung-Bronchiolar And Alveolar Epithelial Cells

Organism: Homo sapiens
Source: Enrichr library Azimuth 2023
Set type: marker genes of a cell type
Resource: https://azimuth.hubmapconsortium.org/

Genes (9):
- CPM (carboxypeptidase M)
- ETV5 (ETS variant transcription factor 5)
- FGFR2 (fibroblast growth factor receptor 2)
- MECOM (MDS1 and EVI1 complex locus)
- ROS1 (ROS proto-oncogene 1, receptor tyrosine kinase)
- SFTA3 (surfactant associated 3)
- SFTPB (surfactant protein B)
- SFTPC (surfactant protein C)
- WIF1 (Wnt inhibitory factor 1)
